Organism: Homo sapiens
Source: Enrichr library Rare Diseases AutoRIF Gene Lists
Set type: genes associated with a disease
Resource: https://amp.pharm.mssm.edu/geneshot/

Genes (16):
- CA1 (carbonic anhydrase 1)
- CARS1 (cysteinyl-tRNA synthetase 1)
- HBD (hemoglobin subunit delta)
- HGSNAT (heparan-alpha-glucosaminide N-acetyltransferase)
- IK (IK cytokine)
- MSN (moesin)
- NAGLU (N-acetyl-alpha-glucosaminidase)
- NSF (N-ethylmaleimide sensitive factor, vesicle fusing ATPase)
- POLE (DNA polymerase epsilon, catalytic subunit)
- PRKN (parkin RBR E3 ubiquitin protein ligase)
- PSD (pleckstrin and Sec7 domain containing)
- PSEN1 (presenilin 1)
- REN (renin)
- RET (ret proto-oncogene)
- SGSH (N-sulfoglucosamine sulfohydrolase)
- STS (steroid sulfatase)

Gene list: Kluver Bucy syndrome
